H3B-8800
Homo sapiens, DGIdb

Targets (4):
- SRSF2 (serine and arginine rich splicing factor 2): OncoKB
- ZRSR2 (zinc finger CCCH-type, RNA binding motif and serine/arginine rich 2): OncoKB
- U2AF1 (U2 small nuclear RNA auxiliary factor 1): OncoKB
- SF3B1 (splicing factor 3b subunit 1): OncoKB
